hypertrophic cardiomyopathy 17
Xenopus tropicalis, Alliance of Genome Resources disease annotations

A familial hypertrophic cardiomyopathy that has material basis in heterozygous mutation in the junctophilin gene (JPH2) on chromosome 20q12.

Identifier: DOID:0110323
Synonyms: cardiomyopathy familial hypertrophic 17; CMH17
Parent terms: is a familial hypertrophic cardiomyopathy
Evidence codes: IEA electronic annotation

Associated genes (1):
- jph2 (junctophilin 2): implicated via orthology, IEA based on JPH2 (Hsa)
